axonemal central apparatus assembly
Canis lupus familiaris, Gene Ontology annotations

The aggregation, arrangement and bonding together of a set of components to form an axonemal central apparatus.

Identifier: GO:1904158
Synonyms: axonemal central apparatus formation
Parent terms: is a cellular component assembly; part of axoneme assembly
Aspect: biological process
Evidence codes: IBA biological aspect of ancestor; IEA electronic annotation

Genes annotated directly (5):
- CFAP91 (cilia and flagella associated protein 91): involved in, IEA
- DNAJB13 (DnaJ heat shock protein family (Hsp40) member B13): involved in, IEA
- RSPH9 (radial spoke head component 9): involved in, IEA
- SPAG17 (sperm associated antigen 17): involved in, IBA; IEA
- HYDIN (HYDIN axonemal central pair apparatus protein): involved in, IBA; IEA
